Organism: Bos taurus
Source: Gene Ontology annotations
Aspect: biological process
Evidence codes: IEA electronic annotation

Genes annotated directly (2):
- AKT1 (AKT serine/threonine kinase 1): involved in, IEA
- PARK7 (Parkinsonism associated deglycase): involved in, IEA

GO term: negative regulation of hydrogen peroxide-induced neuron intrinsic apoptotic signaling pathway
Any process that stops, prevents or reduces the frequency, rate or extent of a hydrogen peroxide-induced neuron intrinsic apoptotic signaling pathway.
Identifier: GO:1903384
Synonyms: down regulation of H2O2-induced neuron intrinsic apoptotic signaling pathway; down regulation of neuron intrinsic apoptotic signaling pathway in response to H2O2; down regulation of neuron intrinsic apoptotic signaling pathway in response to hydrogen peroxide; down-regulation of H2O2-induced neuron intrinsic apoptotic signaling pathway; down-regulation of neuron intrinsic apoptotic signaling pathway in response to H2O2; down-regulation of neuron intrinsic apoptotic signaling pathway in response to hydrogen peroxide
Parent terms: is a negative regulation of oxidative stress-induced neuron intrinsic apoptotic signaling pathway; is a regulation of hydrogen peroxide-induced neuron intrinsic apoptotic signaling pathway; is a negative regulation of intrinsic apoptotic signaling pathway in response to hydrogen peroxide
Regulates: negatively regulates neuron intrinsic apoptotic signaling pathway in response to hydrogen peroxide
